Organism: Mus musculus
Source: miEAA, GO Annotations indirect mature

microRNAs (8):
- mmu-miR-124-3p
- mmu-miR-15a-5p
- mmu-miR-17-5p
- mmu-miR-181a-5p
- mmu-miR-301b-3p
- mmu-miR-30e-5p
- mmu-miR-340-5p
- mmu-miR-362-5p

microRNA set: membrane invagination (GO:0010324)
